# EGFR

Organism: Homo sapiens
Source: Harmonizome dataset Pathway Commons Protein-Protein Interactions
Set type: interacting protein
Association: protein-protein associations from low-throughput or high-throughput protein-protein interaction data
Measurement: association by data aggregation

epidermal growth factor receptor. The protein encoded by this gene is a transmembrane glycoprotein that is a member of the protein kinase superfamily. This protein is a receptor for members of the epidermal growth factor family. EGFR is a cell surface protein that binds to epidermal growth factor. Binding of the protein to a ligand induces receptor dimerization and tyrosine autophosphorylation and leads to cell proliferation. Mutations in this gene are associated with lung cancer. Multiple alternatively spliced transcript variants that encode different protein isoforms have been found for this gene. [provided by RefSeq, Jul 2010] (NCBI Entrez Gene Database, 1956)

Genes (1729):
MAPK8IP2, AGRN, HADHB, RCC2, ALB, ILF3, IPO13, PLEK2, MYO6, SIK2, TNFAIP8, CDH11, SNTB2, NEDD8, PTPN11, SNX18, STX17, PCDHB1, GNAI2, TARBP2, MAPK10, CD82, CDK9, DYNLL1, AP3M1,
LGALS8, PTCD3, ACTA1, PLIN3, AKAP12, PRMT1, KRT10, EXOC4, PLEKHA1, KTN1, RPL13, TUBB2A, IKBKE, TRIM24, TUBB, MCM7, VASP, EFTUD2, GCN1, ERBB4, MRAS, MEGF6, RBM41, STOML2, TTC19,
COG3, CTNND1, CDH7, IPO5, SERPINB12, SNX17, PDPK1, CDH24, YAP1, ARFGEF2, RAC1, MAP2K3, ANKRD13B, EXOC7, PTP4A1, RPS6KA4, PON2, PPM1B, PTPN1, STAM, UTRN, VPS52, ABL1, ARAP1, SLC25A5,
KLC1, RPL19, AP1M2, COL17A1, RPS3A, FLII, PSMC5, TPT1, MAPK1, TAOK1, RALB, RAP1GDS1, EEF1D, IPO7, EFNB1, CDH1, LPAR1, IGF1R, SUSD1, PKN2, MAP2K4, SOCS4, BTC, PIK3R1, SOCS5,
RHEB, VTA1, LAT, PPP1CA, PCDH15, NCK2, DOCK1, PCDHB13, NCSTN, PFKM, RPL13A, ADRM1, PTPRS, PCDHGA1, IGKV1-5, TUBB3, SEPTIN8, RPS27A, TAGLN2, SHMT2, ATP6V1H, TXN, NRG4, DSC1, NELL1,
EIF2AK2, COG6, SPTBN4, GBF1, GSTT1, GNB4, GPM6B, COPZ1, ITGA3, HNRNPH2, STAT5B, MAST1, FAH, CRKL, PDGFRB, VAC14, SH2D2A, CSNK1A1, SAAL1, RAB9A, EHD4, ARFRP1, PTPRA, MCM5, MMP14,
DNAJA3, SCAMP3, CAMK2D, MEA1, KIF11, FIG4, NAT10, ACTA2, MAP1S, MAP3K14, PCDHA3, NHERF1, CAD, PRKAR1A, PHLDA3, DOK2, DSG1, PPP1R12A, HEXIM1, EXOC3, PIK3CA, RAB5B, TM9SF1, RPL35A, GABARAPL2,
SURF4, PIK3R2, EPS15L1, IRS4, MET, GRWD1, SNX4, CAPZB, CELSR2, UBASH3A, PDP1, AGK, SCIN, CHMP4A, EPB41L5, EIF3I, IST1, HDAC6, HSD17B4, YES1, DYNC1LI1, GOSR2, NUP85, FSCN1, UBE2D2,
FGFR2, NRG3, TAB1, PDIA3, CALU, PCDHB14, SERPINB4, KNTC1, ATP5F1A, SNX14, XPOT, CFL1, ATP5MG, PHB2, RPS27, PRKAB2, MRPS18B, NONO, MOB4, FGF22, SNX15, STAT1, PKDREJ, SNAP23, UVRAG,
RAB35, MON2, USE1, NCAPG2, GOLT1B, CDC42BPG, RPL18A, SPINDOC, CELSR3, LPAR3, SNX2, HBEGF, JAK2, FAT1, STK3, PCDHGA7, HSPD1, ATG14, HNRNPL, IGF2BP1, PPP2R5E, IRS2, HSPA9, ARHGEF10L, FGF7,
SEPTIN11, ABI2, SYNJ2BP, GNB3, TPM1, PRKAB1, MVB12A, PKM, YWHAQ, PRKCH, TANK, FKBP8, NKIRAS2, EIF2B3, CDC23, SNX3, CIP2A, WAS, QARS, TUBB4A, SLC39A7, ITGA5, SMU1, TAP1, RPL36,
EPHA2, PRPF8, PRSS3, DNAJC10, PLK4, EXOC2, ATP6V1A, PSTPIP2, RAD50, KRT80, ATM, OTUD7B, RPS6KA5, S100A10, MPV17, ZFPL1, TBC1D15, KRT5, APBB2, ARPC4, MYO1C, KRT19, PCDHB2, AP1B1, ATP6V1E1,
LGALS3, HLA-B, PTPN12, LARP1, PRKD3, FYN, MYBBP1A, STUB1, CDC42, FCGR2A, MYOF, SMAD4, CMTM8, ZNF326, RPA1, CCT3, CDK11B, NUCLEOLIN, CISH, DCTN2, SEPTIN10, HLA-A, NEDD4, REPS1, TAOK2,
ATP2A2, BCLAF1, BAIAP2, DNM2, CDK1, SNAP29, TNK2, RUVBL2, TBC1D17, SLC39A11, ELMO3, WIPF3, MRPS25, AURKA, AAK1, XRN2, MAP4K1, TLN1, PIM1, IPO11, AZI2, BLOC1S2, SCAMP4, SFPQ, DDX6,
MYO1B, MRPS23, PCDH9, RPS26P11, RAB20, DAPK3, FDPS, GNB1, PCDHA11, TTI1, PCDHB8, SCARB2, HSPA4, UBE2S, CKAP5, PTPRJ, RIPK2, CFL2, AGTR1, CAT, STEAP3, MYL12B, EREG, USP2, SPTLC1,
TMOD3, TEC, NUMBL, FLNA, ANAPC7, HK2, HEATR3, FGF4, XPO6, CLPB, PDCD4, RPS7, KRT73, MARK1, RPL17, MAPK9, VPS28, PIK3C3, PSMD3, DSP, KRT14, PLD1, UBA2, ARL15, DHCR7,
LAMTOR3, OXSR1, RABGEF1, GEMIN6, NISCH, DEGS1, RAP1GAP, WASF3, FGF19, CANX, TBC1D1, CNTN2, CAMK2B, ALDOA, PIK3AP1, CDH20, DDX20, DST, KRT77, SPTAN1, ARPC3, PCDH18, TRPV1, SCFD2, PCDHB3,
PCDHA4, HNRNPH1, ARPC1A, VPS51, KL, SSR1, SEL1L, SNX9, SMURF2, FAT2, SYNPO, DNAJA1, SMC4, BIN1, ARHGAP17, YWHAB, TIMM21, MARK2, EIF3C, EGF, EIF3L, PTPN9, NIBAN2, PDZD8, MMS19,
CHP1, RAB3GAP2, RRAS, RAB5A, VPS39, GOT1, RAP2B, ARHGAP20, MAPK8IP1, HTATSF1, VPS45, HNRNPK, PCDHGA11, VAV1, CKAP4, ERGIC1, CDH3, ATP2A3, CASK, CD80, GAB1, RPSA, PLAUR, RAI14, WDFY1,
IPO4, RPS23, RB1, RPL11, ILK, GSDME, MAP3K12, FN1, GANAB, FGFR4, EDNRA, UBB, MAPK8, PSEN1, RRAS2, H2BC9, PACSIN2, MAPKAPK2, IGKV4-1, DDX17, PCDHA8, MARK4, MAPK14, DDX5, PTGDS,
P4HB, HNRNPA3, ARHGAP8, FLG2, H1-4, BZW2, KRT17, COG5, NAAA, CLCN7, ATP1B1, NUMB, TNK1, CBLC, PRKAA1, AURKB, HACD3, RPS8, SF3A1, WLS, DOCK4, TTYH2, PCDHGC3, ANO5, EPPK1,
ITGA1, PDCD6, ARHGEF1, ABR, GM2A, RIPK1, APOB, PCDHB5, PDK3, DCHS1, MYO3B, EPRS1, FHL2, TJP2, GRTP1, FBXO6, CALM1, PPP5C, PCDHA12, RPS15, APPL2, SCAMP1, GSTM3, RACGAP1, BNIP1,
VAPA, FGF23, RPS10, DUSP3, RAB2A, TIMM50, RBBP6, BCAR3, TMEM33, RGS16, RPS6KA1, CDH15, H2AX, RPS6, PTK2B, GAREM1, DOP1B, CDH4, LIN7C, STX5, ATP1A1, H4C6, IGLC1, MYL6, RBBP7,
LRRC59, GOPC, URGCP, COPB2, GOLGA2, TNS4, IRS1, SSBP1, WASL, RPS20, SMAD2, GEMIN5, CHMP3, PLCG2, PSMC2, EPS8, STK4, ARAF, AGO2, GRB2, SH2D3A, GNA11, IQGAP3, TBC1D10B, CDH23,
SELENOP, IGFBP3, KPNA1, PFKFB3, MYCBP, TUBA1B, YWHAE, SPRR1A, SMC3, NEFH, IGHG1, PPP2R2A, IGHG4, CEBPB, PRKCA, CDH9, ARHGAP18, PPP1CB, TXK, VRK1, EXOSC10, ECSIT, APPL1, SOS1, SELENBP1,
ACOT9, SORBS2, PFKP, TUBB4B, SNRPD2, SVIL, SCAMP2, GNL3, AR, ATXN10, OLFM1, PLK1, FGD4, TECR, LANCL1, PAG1, PCDHB16, CDC42BPB, CDH6, TFRC, RPS13, MARK3, CAVIN1, PRKCQ, COL9A3,
UBR4, ATXN2, KPNB1, RPL14, NAPG, AMPH, DBN1, PSMD12, KRT18, SMARCA5, RNF213, SACM1L, EPN1, KDELR2, MRPS14, GAB2, RPS19, LGALS1, IGLC3, SLC25A13, IGHG2, CCT6A, RNF126, WASH2P, DNAJB11,
GRAP2, HNRNPM, KLC4, EXOC1, OAZ1, RPS24, OSBP, ROCK1, KRT9, AKT1, RAB8A, NAGLU, ERBIN, HCFC1, MAP4K3, MPRIP, VAPB, RPS25, ACTL6A, PABPC1, CAV3, PSAP, HIP1R, TNPO2, SCYL1,
YWHAZ, PPP2R3A, THOC2, SQSTM1, KRT15, B2M, MYO1A, PPP2R1A, PTPRB, BCAP31, UBE2D3, EEF2, TNPO3, RMND1, HAUS1, MATR3, NLRP10, SNX7, SH3GLB1, GADD45GIP1, BRAF, IARS1, RPL15, EPB41L2, PHLDA1,
ITCH, PLD3, NECAP2, CBLB, EPHB4, ITIH2, BECN1, ANKRD13D, VPS18, CASP1, CSNK2A2, LTN1, PSMD1, SKP1, NCDN, JUP, PANK4, CDC5L, STX12, CCNT1, EXOC8, MRPS28, UBE2D1, PCDHGA8, CRK,
CD86, ACOT8, CDK4, ELMO2, FERMT1, YIF1A, PCDHGC4, CHUK, KRT1, CLASP2, USP9X, HRNR, FGD6, CLTA, DARS1, CDHR1, ACSL3, CSRP1, S100A8, ANXA9, TGFA, EHD1, CSTA, DBR1, PSMA6,
PSMD2, ERGIC2, LPAR2, FGF18, SYNCRIP, COG7, AIFM1, RAB1B, TPM2, DIAPH1, NRG2, SLC9A1, SF3B3, ZFYVE28, SERPINH1, SNX12, SHC3, PRKCB, PCDHGB2, NOP2, RPL21, MRPS17, SERAC1, IGLC6, PSMA2,
PCNA, NCAPG, SACK1H, CDHR2, ARPC5, ATP6V0C, PCDHB4, SH3KBP1, RADIL, RBX1, ATG3, FGF2, PDHB, STAT5A, RAPGEF1, UBE2G2, PTPRC, PSMA7, SHD, XRCC6, PGAM5, APBA3, SHC2, PCDHGA10, PIK3C2A,
ARHGAP1, OSBPL8, DOCK5, THEM6, PPP1R9B, HSPA5, ASAP2, YWHAG, GEMIN4, KLB, RUFY1, RAB13, VPS33B, IPO8, KCTD9, TUBB6, RIOK2, PCDHA1, YTHDF1, RBM25, RIN2, ACTC1, HNRNPU, WDFY3, HNRNPDL,
MAP1LC3A, SLIRP, CNOT9, NBEAL2, SNX6, PPP2CA, RPL8, SRP14, HOOK1, MAPK13, EIF3B, PCDHB15, SMARCA4, PTK6, RPS6KA6, LANCL2, HSP90AA1, SOS2, FER, AP2A2, HSPB1, ENGASE, PCDHGB7, PML, PAWR,
GAPDH, GAREM2, S100A6, PLSCR1, RPL7A, CDH2, DYNLRB1, APBB3, UNC93B1, SGK3, EPB41, PRKAG1, CSE1L, GFAP, TPR, VPS29, ITGB4, CORO1B, PRKD1, VPS13A, ATP2B4, RAB3A, VPS25, SPRY4, POTEKP,
UACA, STX3, NF2, ACTB, PCDH8, SNRNP40, MYH10, CIMAP1D, SNF8, PCDHB12, EEF1A1, PTK2, FDFT1, PKN1, GGCT, COPA, CDIPT, H1-6, MGST1, NSF, EPHB2, CTNNA1, CD44, ASAP1, HNRNPC,
PRCC, RHOT1, NIP7, GOLPH3L, SPTBN1, COL8A1, BMP2K, SNX1, LRIG1, PCDH10, ACSF2, SH3PXD2A, ARL2, ITGA6, CIB1, FGF1, PCDHA10, ATIC, TPP1, CORO1C, HAX1, TSG101, ALYREF, HSPA1B, PXN,
MAP3K11, AIP, THADA, PIK3C2B, S100A7, RPS3, FCHO2, PPP3CA, RNF115, HRAS, CDH8, RBM10, HNRNPA2B1, ABLIM3, TRIM28, KRAS, TAP2, PIN4, EIF2B2, JAK1, ELAVL1, ATP5F1B, DNM3, PCDHAC2, PCDHA2,
CYTH2, PRMT5, DNAJB8, TRAPPC4, XPO7, LYN, NUDC, VAMP3, ANKS1A, SLC30A9, DYNC1H1, KRT7, AMH, RPS5, TAOK3, HSPA2, PTPN18, PRKAA2, SH2B1, GMFB, CCT2, BUB3, SMC1A, WIPF2, PSMC6,
CSNK1D, CCN2, KHDRBS1, COXFA4, CPSF6, CLTC, ILF2, PIK3R3, GTPBP1, CTNNB1, SPECC1, BCAR1, MAP2K1, COG4, S100A16, PRKCG, PTPRD, MRPS27, GNB2, SPR, PTPN2, EPS15, PRKD2, CCDC50, AIMP1,
CUX1, STAM2, TSC1, LCK, DCN, DICER1, RPS4X, MAPK3, CDK5, FGF9, FNBP1L, OS9, PHLDA2, DNM1L, EIF4A3, NCAM1, PRKDC, NF1, MCM2, RUBCN, CPLX1, AP1G1, SOCS1, SEC61B, APBB1,
RAE1, FGF5, MUC1, ABL2, MELK, HSD17B12, MOSPD2, HTT, LARS1, YWHAH, RPL24, SLC3A2, GRB14, STXBP3, CEP43, CLN5, NCK1, CD59, VPS16, ANXA1, FGFR1OP2, ACTR3, PFKL, SPRY3, RPL30,
SLC25A4, GOLPH3, GSK3B, CDC42SE2, SLC12A2, RPL23A, PRKACA, GOSR1, PPP1CC, TOM1L1, STIP1, ITGB1, PRPF6, H2BC7, HACL2, TUBA1A, BIRC2, INPPL1, EXOC6B, NRG1, RAB43, IPCEF1, CSK, RPL18, RPLP0,
HDAC1, IGLC2, DERL1, STXBP2, ARHGAP12, CDC37, DOK5, SFN, SPC25, RHOF, ROS1, STRAP, IKBKG, KIRREL1, GSTM1, UBE4B, PLS3, PCDHB6, FCGR3A, RAB18, PRKCZ, SNRPB2, GAPVD1, GOLGA7, FGD3,
ESR1, RAB25, H1-10, PCDH1, PSMC4, PCDHB7, NEK9, VAV2, LRRK1, STAT6, WDR44, CD3G, DNAJC4, AP2B1, RPL27A, EXPH5, ANXA2, AP1S2, MYO18A, CAMK2G, HSP90B1, NAP1L1, TNC, CDH22, PICK1,
FLNB, OSBPL3, RANBP2, PPP2CB, FKBP5, ARG1, BRK1, PSMD4, CDK3, NSUN2, VPS36, NUDCD3, LUZP1, KLC2, CNTRL, EEF1G, RHOT2, PLAA, IPO9, CDH12, PICALM, DDX60, FAS, CLNK, PCDHAC1,
SLA, STX4, CSNK1A1L, MTOR, MGARP, ZW10, RPL26, GSK3A, ROR1, LCP2, PNPLA2, RABL2A, RPS28, ARHGEF26, KARS1, SRC, HSPA8, ACAP2, MRE11, FGF17, RPA3, TUBA1C, CAMK2A, DYNC1LI2, SEPTIN9,
KRT6A, CELSR1, KRT16, PHGDH, PPIA, MNMIP1, MYL12A, SEC61A1, ARL6IP1, LEMD3, FGF20, PCDHA6, PCDHGA5, BAG2, DUT, SNRPE, PLCG1, LMO7, MRPS26, DTNBP1, PLAU, LRRFIP2, PMF1, PABPC4, DDR1,
PCDHGB6, COG1, SPARCL1, PCDHGA2, LAMP1, CD2AP, WASHC4, DYNC1I2, IGKC, SLC9D1, RUVBL1, SLAIN2, H2AC1, RBSN, HTRA1, PITPNA, LRSAM1, IGHG3, SEC31A, CAV2, MVP, ACOX1, CTSA, TRAPPC5, AP2A1,
RPL5, HSP90AB1, PAK1, ICAM1, DDX39B, RANGAP1, RASA1, SYNJ1, VPS37B, GDI2, CLTCL1, ABI1, RAB7A, SNX13, PCDH12, LGALS3BP, GBA1, CDH5, RPS18, ACTR2, TBC1D4, RPN2, PITPNM1, PRKCI, PSMC1,
STK39, RIN1, RUSC2, TRIM29, CBL, CD28, IMPDH2, PDS5B, RPS26, ATP6V1D, COPB1, FGF8, SOCS7, FABP5, SH2D5, CTNNA2, GRB10, RHOG, PTBP1, PDS5A, RSU1, ANKS1B, TBK1, MRPS22, NEXN,
AP3D1, HIP1, IDS, RPS9, WDR1, EIF3E, FGF10, ERBB3, TLR4, NCAPH2, HNRNPR, RINT1, WDR26, CD247, SH3BGRL3, BCR, ULK3, GALC, CAMKK2, GOLGB1, ATR, RBMX, CSNK2A1, PKP2, MAP2K2,
SNRNP200, ABLIM1, SEC61G, UBE2V2, PTPRF, ARFGEF3, AP3S1, TPI1, GRB7, SFT2D2, PPP6C, GRK2, RPL23, RPN1, TGFBRAP1, GAK, XPO4, HGS, UPF1, RPL27, CDH17, RHOA, VPS11, VAV3, SNX8,
HOOK2, RPS12, CDK11A, PRKCD, RARS1, SIK3, AREG, RPL12, WASF1, MARS1, PCDHGA6, PDCD6IP, FGF3, SLC25A3, SRSF10, ACP1, EEA1, CTTN, AP1M1, SIGMAR1, SYN1, RCN2, PCYOX1, HOXC10, DHX9,
DCBLD2, IQGAP1, HBA2, HAUS3, WDR77, ARPC2, PLCH1, LUC7L2, IRF9, PCDHA7, RPS16, GIT1, EDN1, GSTP1, ATAD3A, ZWILCH, GSN, ARHGEF5, NRAS, SNRPD1, DNAJB2, TLR2, MAP4K5, PRDX1, S100A14,
PCMT1, PCDHB11, DGKQ, SH2D1A, STK33, MAD2L1, ATP6V1C2, DNAJB12, NQO2, PPP6R1, NDFIP1, SH3GLB2, ARF6, RPS14, ACTN1, RPL4, ANKRD13A, NUP93, ERRFI1, ATP6V1B2, SIRPA, BIRC3, SLC25A6, SNAP25, HNRNPA1,
PPT1, DCD, YBX1, PPP2R1B, KIF5B, PCDHGA12, DHX15, ALCAM, UCK2, PIK3CB, MAPK11, RPS11, ATP5F1C, RIOK1, SGPL1, CHMP6, CDCP1, MTREX, RAF1, RPL7, PCDH11Y, ANXA6, EIF4A1, DDX21, DLD,
FKBP4, RIC8A, MRPS34, CLK3, TELO2, ARHGEF2, FAT3, PPP6R3, S100A11, PRPF19, FBXO25, PLEKHF2, TP53BP1, ALDH3A2, FGFR1, SLC7A5, RPS2, H2AC19, PPP2R5C, RPL31, NAPA, GNAQ, PSMC3, SEPTIN2, STAT3,
SNRPA1, MDH1, CDH16, PRKAG2, USP8, FAU, ACTG2, CDH13, KRT8, VPS35, PCDHA5, DLST, FES, OSBPL11, PRKAR1B, PUF60, UROD, COPE, HNRNPAB, AHSA1, ACTG1, ERBB2, H1-1, NCKAP1, ARCN1,
BLOC1S1, CAMLG, PKN3, PDLIM7, TTN, UBC, SH3BGRL, TUFM, HCK, GPS1, SF3B2, WASF2, STARD7, SF3B4, DNAJA2, PLA2G4A, THRAP3, EZR, ERLIN2, ARL8B, PCDH7, STX7, CAV1, FCGR1A, HUWE1,
AP1G2, HNRNPUL1, H3C2, LINGO1, SRP9, SEPTIN7, USO1, CAPN7, NEDD1, STK10, CYFIP2, DOK6, ODR4, PRKCE, RACK1, EXOC6, SPRY2, RPL3, ARAP3, USP6NL, PEX19, HNRNPF, SH2B3, SHC1, ARL1,
PRPF4, UBASH3B, AP2S1, SYK, KRT86, WDR6, PLD2, TJP1, ACTN4, LAT2, STK38, DLAT, GPRC5A, EXOC5, AP1S1, AHNAK, PCDH19, TUBA4A, FOS, PCDHGB4, LAMP2, DNAJC13, ITPR3, RANBP1, AKT3,
FRS2, CALCOCO2, CISD2, CEACAM1, CCT7, AIMP2, NEU1, DNAAF5, HEBP1, WASHC5, TTI2, PHB1, EIF3F, CBR1, NPM1, NUMA1, PCDHGB1, TXLNA, CCM2L, SEC13, MOB1B, S100A9, CDH18, SMC2, PCDHB10,
FGR, YKT6, UGDH, DNAJB6, ZAP70, PKIA, PCDHGA3, CALR, LRBA, MASP1, HNRNPD, DOK4, RAP1A, TRAF2, SNRPD3, RPL10, RAB21, PCDHGC5, CDC25A, GOLIM4, FGF6, LRRFIP1, HUNK, PLEC, SNX5,
SLC5A1, VPS33A, BTK, VPS26A, CDH10, HSPA1L, BLK, LMNA, PPARGC1A, RPL10A, SPECC1L, SF3B1, AGER, TRAPPC3, CDH19, ELF3, FASTKD4, PCTP, FGFR3, ARF4, WIPF1, EIF2B5, RRBP1, BLOC1S4, MYH14,
SPCS2, SH3PXD2B, TMED1, EIF3A, EMD, ZMYM2, RPS6KA3, XPO1, SH3GL2, MYH9, PCDHA9, ITK, PCDHA13, TNIK, AKT2, NDN, CHEK1, LRPPRC, PDK1, ACTBL2, HNRNPUL2, STAMBP, GTF2I, SLC25A1, NDFIP2,
SNAPIN, SH3BP1, PCDH20, RAB1A, RPLP2, LIMA1, KRT6B, KRT13, ARL5A, ITPK1, CAB39, NEK6, XPO5, SPRY1, TBC1D9B, H3-4, UBA52, TFAP2A, AP3B1, TNPO1, SNX27, RPS15A, SDF4, DNM1, FGF16,
PTPN23, ARFGEF1, PCDH11X, PRKAR2A, STX18, KRT2, SGSM2, TNFAIP2, TOR4A, SAFB2, TTC27, PIK3R4, ANKFY1, ITSN1, CEND1, LSG1, AP2M1, TUBGCP2, SUB1, UCHL1, SOCS3, SEC22B, HK1, BMX, RALA,
RPA2, PTPN6, SERBP1, ARMC8

Link: http://www.ncbi.nlm.nih.gov/gene/1956
